CDC42EP1 (Homo sapiens): relations recorded in curated interaction databases

CDC42EP1 interacts with AHNAK (BioGRID) [PMID 33961781]; ANPEP (BioGRID) [PMID 34709727]; ANTXR1 (BioGRID) [PMID 33961781]; ARF6 (BioGRID) [PMID 34079125, 35844135]; ARL1 (BioGRID) [PMID 35844135]; ARL15 (BioGRID) [PMID 35844135]; ARL4C (BioGRID) [PMID 35844135]; ARMC7 (IntAct/BioGRID) [PMID 32296183]; AURKB (BioGRID) [PMID 31586073]; B2M (IntAct) [PMID 28169297]; BRD1 (BioGRID) [PMID 31753913]; C11orf52 (BioGRID) [PMID 34079125]; CA10 (BioGRID) [PMID 33961781]; CAPZB (BioGRID) [PMID 35271311]; CAV1 (BioGRID) [PMID 34079125]; CDC42 (IntAct/BioGRID/HPRD) [PMID 16189514, 20936779, 21988832, 25416956, 31871319, 31980649 and 2 more]; CDH1 (BioGRID) [PMID 25468996]; CDK20 (BioGRID) [PMID 28534518, 33961781]; CDRT15P3 (BioGRID) [PMID 33961781]; CELA3A (BioGRID) [PMID 33961781]; CFTR (IntAct) [PMID 36012204]; CIAO2B (BioGRID) [PMID 23891004]; CLEC11A (BioGRID) [PMID 33961781]; CLEC16A (BioGRID) [PMID 36538041]; COMMD5 (BioGRID) [PMID 33961781].
CDC42EP1 interacts with CTDSPL (IntAct/BioGRID) [PMID 27880917]; CUL3 (BioGRID) [PMID 35563538]; CXADR (BioGRID) [PMID 34079125]; DEF6 (IntAct/BioGRID) [PMID 25416956]; DHDH (BioGRID) [PMID 33961781]; DIRAS3 (BioGRID) [PMID 34079125]; DNAJA2 (BioGRID) [PMID 33961781]; DNAJB11 (BioGRID) [PMID 33961781]; DNAJC5 (BioGRID) [PMID 33957083]; DPP4 (BioGRID) [PMID 34709727]; E2F4 (BioGRID) [PMID 35253629]; EEF1AKMT3 (BioGRID) [PMID 33961781]; EGLN3 (BioGRID) [PMID 26972000]; ERGIC1 (BioGRID) [PMID 34079125]; F12 (BioGRID) [PMID 33961781]; FAM167A (BioGRID) [PMID 33961781]; FAM174A (BioGRID) [PMID 33961781]; FAM20C (BioGRID) [PMID 32149426]; FCN3 (BioGRID) [PMID 33961781]; FHIP1A (IntAct) [PMID 34882091]; FHL3 (IntAct/BioGRID/HPRD) [PMID 16189514]; GPR55 (BioGRID) [PMID 33961781]; HIF1AN (BioGRID) [PMID 26972000]; HRAS (IntAct/BioGRID) [PMID 30194290, 30639242]; ITFG1 (BioGRID) [PMID 25437307].
CDC42EP1 interacts with KBTBD4 (BioGRID) [PMID 35379950]; KCNJ2 (IntAct) [PMID 32541000]; KCNK3 (IntAct) [PMID 36012204]; KIF14 (BioGRID) [PMID 31586073]; KLHL33 (BioGRID) [PMID 33961781]; KLK5 (BioGRID) [PMID 33961781]; KPTN (HPRD) [PMID 16490346]; KRAS (IntAct/BioGRID) [PMID 30194290, 30639242, 34079125]; KRTAP4-12 (IntAct/BioGRID/HPRD) [PMID 16189514]; LAMP1 (IntAct/BioGRID) [PMID 29568061, 34079125]; LAMP2 (BioGRID) [PMID 34079125]; LAMP3 (BioGRID) [PMID 34079125]; LAMTOR1 (BioGRID) [PMID 34079125]; LIMK1 (IntAct/BioGRID) [PMID 32707033]; LY86 (BioGRID) [PMID 33961781]; LYN (BioGRID) [PMID 34079125]; LYZL2 (BioGRID) [PMID 33961781]; MAD2L2 (IntAct/BioGRID) [PMID 29656893]; MAPKAP1 (IntAct/BioGRID/HPRD) [PMID 16189514]; MARCKS (BioGRID) [PMID 34079125]; MDFI (IntAct/BioGRID) [PMID 19060904]; MGARP (BioGRID) [PMID 33961781]; MYC (IntAct) [PMID 21150319]; NBEAL2 (IntAct) [PMID 29187380]; NPAS1 (BioGRID) [PMID 33961781].
CDC42EP1 interacts with NRAS (IntAct/BioGRID) [PMID 30194290, 30639242]; NRBP2 (IntAct/BioGRID) [PMID 32707033]; OCLN (BioGRID) [PMID 34079125]; OGT (BioGRID) [PMID 32994395]; PKN3 (IntAct/BioGRID) [PMID 32707033]; PLSCR1 (IntAct/BioGRID/HPRD) [PMID 16189514]; PRKAA2 (IntAct/BioGRID) [PMID 32296183]; PSKH2 (IntAct/BioGRID) [PMID 32707033]; PTBP3 (IntAct) [PMID 22575643]; RAB2A (BioGRID) [PMID 34079125]; RAB35 (BioGRID) [PMID 34079125]; RAB5C (BioGRID) [PMID 34079125]; RAC1 (BioGRID) [PMID 31871319]; RAC2 (BioGRID) [PMID 31871319]; RAC3 (BioGRID) [PMID 31871319]; RAF1 (IntAct) [PMID 37045861]; RBPMS (IntAct/BioGRID/HPRD) [PMID 16189514]; RHOA (BioGRID) [PMID 31871319]; RHOB (BioGRID) [PMID 31871319, 34079125]; RHOC (BioGRID) [PMID 31871319]; RHOD (BioGRID) [PMID 31871319]; RHOF (BioGRID) [PMID 31871319]; RHOG (BioGRID) [PMID 31871319]; RHOH (BioGRID) [PMID 31871319]; RHOJ (IntAct/BioGRID) [PMID 25416956, 31871319].
CDC42EP1 interacts with RHOQ (BioGRID/HPRD) [PMID 10490598, 31871319]; RHOU (BioGRID) [PMID 31871319]; RHOV (BioGRID) [PMID 31871319]; RIPK4 (IntAct/BioGRID) [PMID 26972000]; RND2 (BioGRID) [PMID 31871319]; RND3 (BioGRID) [PMID 31871319]; SAT1 (IntAct/BioGRID) [PMID 32296183]; SEPTIN10 (BioGRID) [PMID 34079125]; SFN (IntAct/BioGRID) [PMID 36931259]; SFTPA2 (BioGRID) [PMID 33961781]; SP100 (BioGRID) [PMID 31753913]; SPRTN (BioGRID) [PMID 33567341]; STK16 (BioGRID) [PMID 33961781]; STX7 (BioGRID) [PMID 34079125]; TAF1 (BioGRID) [PMID 31753913]; TIMP3 (BioGRID) [PMID 33961781]; TNFSF14 (BioGRID) [PMID 33961781]; TSHR (BioGRID) [PMID 33961781]; TUBB2A (BioGRID) [PMID 33961781]; TUBB2B (BioGRID) [PMID 33961781]; TUBB4B (BioGRID) [PMID 33961781]; UBXN6 (BioGRID) [PMID 33961781]; UVRAG (IntAct) [PMID 20562859]; VCP (BioGRID) [PMID 23383273]; VSIG4 (BioGRID) [PMID 33961781].
CDC42EP1 interacts with XPO1 (BioGRID) [PMID 26673895]; YWHAB (IntAct/BioGRID) [PMID 24255178, 36931259]; YWHAE (IntAct/BioGRID) [PMID 36931259]; YWHAG (IntAct/BioGRID) [PMID 36931259]; YWHAH (IntAct/BioGRID) [PMID 36931259]; YWHAQ (IntAct/BioGRID) [PMID 36931259]; YWHAZ (IntAct/BioGRID) [PMID 36931259]; ZFPL1 (BioGRID) [PMID 34079125]; ZRANB1 (BioGRID) [PMID 35944360].